Relations of Homo sapiens LINC01572 in curated interaction databases, through Pathway Commons

LINC01572 interacts with VIRMA (BioGRID) [PMID 29507755].